# CENPBD1 (CENPB DNA-binding domain containing 1, pseudogene)

Organism: Homo sapiens
Source: ChEA3 tissue library, fibroblast
Content: genes co-expressed with the factor in samples of this tissue

Co-expressed genes (300):
SLC25A34, C6orf163, TMEM134, APTX, IGHVII-20-3, LRG1, SHISAL2A, MRPS17P1, CEP19, PNPLA1, SPACA9, NFAM1, MISO1, CTB-134H23.3, CCL22, DNAAF6, TINCR, AC156455.2, ZNF583, CATSPER2, TBC1D27P, SEPTIN12, AC010886.2, BLVRA, AMD1P4,
TM2D1, IL10, LRMDA, RP11-175P13.3, LY9, SLC51A, TERB1, SLC4A5, GTF2IP11, RPL7P41, RP11-805L22.2, SMIM11B, GTF2IP7, GALR1, FCRL1, TRAPPC2B, ATP6V0D2, USHBP1, DNAAF1, CA6, ZIM3, PBOV1, FN3K, SNX29P2, ARL16,
PMCHL1, RP5-1198O20.5, CATSPERB, AC009961.2, RP11-515E23.1, UBE2Q2P2, C8orf74, AIRE, GLTP, ZSWIM7, BCL2L15, FAM3B, KLK11, WNT9B, LY6G5C, RAB40B, CFAP92, APOC1P1, ZNG1F, ANOS2P, AL596220.1, VSTM1, ZNF442, TCF23, AOAH,
LRRC57, SYNE4, DHODH, RP11-687F6.4, KIF6, RP1-217P22.2, CHURC1-FNTB, MDS2, IL40, RASSF6, GNPTG, SENP7, TRPM6, AIM2, IFT43, NYAP2, CYP4F62P, CEACAM22P, STMND1, WDR17, AC073551.1, FCRL2, SPACA6, SPATA21, RP11-551L14.4,
WDR93, ATP5MC1, PLA2G2D, WDR45, MRPS33, ACY1, TMEM105, TSGA13, GOLGA6L22, SEC14L4, COPS6, TMEM239, PTPN7, ABHD1, FTLP10, NOTO, AGXT, AL353898.1, CH17-472G23.2, MEIS1, CTD-2521M24.4, FTLP3, RPS23P9, CMB9-22P13.1, NECTIN4-AS1,
PYGM, MED15P9, DRC7, RP11-231P20.2, METTL6, IL2RA, CCL15, STAP2, SLC30A2, DAPL1, RP11-583F2.1, SCML4, SIGLEC8, ZIK1P1, TNFSF14, PIGBOS1, MAK, IAH1, SCNM1, SLC36A3, A2ML1, C1orf56, MIOX, ARHGAP42P5, RP11-809N15.3,
ZNF32, DUOX1, CHP1, RP11-555K12.1, SLC13A5, DNAH3, CINP, TANGO2, IYD, CFAP97D1, TRPM8, PRRG4, MRPL40, CHMP4A, RP11-307A17.2, LAMTOR2, CNKSR3, LILRA6, DOC2A, TMEM208, SDR39U1, IFNLR1, DIRAS2, OCEL1, CLEC7A,
MYO1F, SIDT1, CFAP299, AGBL4, SLC25A21, WHAMM, IKZF3, MRPS28, NOS2P3, BARX2, CLEC4C, CPT1C, C5AR1, ANKRD30BP2, RSPH3, MRPL27, ZBTB8A, RP11-266L9.1, FUT6, SLC22A11, DCDC1, CYP2B7P, LETM2, AL365202.1, BCAS4,
DRAXIN, CTB-1048E9.7, DSTYK, SLC16A12, ZNHIT3, PTGES3L, AC131263.1, RP11-58E21.1, NAGPA, ARL11, PARK7, AL354828.1, SERPINB6, RSU1P2, YWHAQP5, EIF3EP2, TMBIM4, ONECUT3, RTBDN, TMEM219, TEX13C, PTCHD1, CYP17A1, CPAMD8, GRM7,
BTF3P8, DYNLL1, PSPN, RP11-597G23.1, KCNJ14, ALKBH3, RP13-198D9.4, IGHVII-23-1, RP11-290L7.5, ZNF396, RP11-217O12.1, FAM133CP, FAM9C, SLC26A8, NPHS1, XKR5, SLC47A1, FAIM, NR1I3, CMBL, RPS3AP40, SLIRP, CYP4V2, CTB-159G17.3, SLIRP-OT1,
KRT42P, MEFV, PMM1, S100A11, BLOC1S3, RSPH10B2, RINL, SLC7A9, ZNF169, PRSS40A, TMEM91, MYL12B, C2orf81, RP11-144C15.2, TASL, RPL23AP21, SELENOW, RP11-741G21.1, DGUOK, OR7E38P, UNC13C, TAF8, PDZD11, VMAC, GNG7,
SKP1, COX7A1, ATP1A4, GGT6, PSMD9, RP11-713H12.1, HSCB, CHMP4C, RSPH10B, RP11-454F8.2, RP11-339B9.1, BTBD19, HAMP, ST18, GMFG, RPS26P11, DDX50P1, CNP, SLC25A4, CHRNA7, AAMDC, ALG5, CACNA1F, CYP8B1, CTCFL
